Organism: Homo sapiens
Source: ChEA3 tissue library, colon
Content: genes co-expressed with the factor in samples of this tissue

Co-expressed genes (300):
ZNF37BP, ZNF493, SZT2, CLN5, MDM4, ZSCAN30, KCNB1, CFLAR, KLF8, PARP15, ZNF224, TOGARAM2, KLRD1, ZDHHC15, TCAF2, ZNF542P, ZNF445, ADAM32, FGF13, CCDC144A, TRMT9B, CFAP69, KIR3DX1, ASPA, DMAC2L,
PCDHA4, ZNF419, NEGR1, TTC7B, CYB5R5, SLC1A6, NTRK3, ERVW-1, CSPG4P12, FAM228B, SPTLC3, ZNF626, INTU, ZNF333, LINC02898, FBXO15, HTN1, CFAP251, PGBD2, MCF2L2, SCAND2P, TIGD1, HTRA4, NFX1, SSTR2,
TCTN1, PLEKHA5, CCDC122, CCDC169, POU5F2, ZC3H11D, KYNU, ZNF667, MAGI2, ZKSCAN3, ZNF480, TMC2, CASP14, SCRG1, ZNF562, HNRNPA1P54, YWHAQP5, CCDC125, RP11-386I23.1, FRK, OLA1P3, UNC13C, TRAPPC3L, SRD5A1, EFCAB6,
SPATA6L, CDK4P1, PLA2G2C, ZNF527, AP002962.1, ALPK1, CLLU1, AKR1B15, OPRM1, LDHAL6CP, FAM241A, C2CD3, RGSL1, ADAMTS16, ZNF382, ZFP14, ZNF891, NXNL2, GALR1, ZNF780A, S100PBP, KCNMB3, NEK5, UNC80, ZNF675,
CYP46A1, SV2B, PGBD4, CYP4F8, TPH2, CACNB4, CACNA1A, AP006285.1, AP006285.2, EPPIN, GLB1L3, ZNF559, TTC34, GPR137C, RP11-453N18.1, ZNF26, PLEKHA1, CCL16, KIF6, CPAMD8, KAT7, CNR2, TRIM56, CEP126, WHAMMP2,
ARHGAP28, PUS7L, AC008072.1, CSMD3, RP5-1000K24.2, STK33, PDE4DIP, RILPL1, SLITRK5, PKD1L2, TEX35, C2orf92, KCNA7, CTD-2062F14.2, TPTE2P2, ZNF826P, ARL17A, C2orf81, COL28A1, ZNF471, SLFN12L, XAF1, CFAP221, MPV17L, DYNAP,
CTCFL, ABCA9, ZNF99, RPAP2, SLC7A14, AP003068.18, MORN3, DENND2C, KCNC4, CTD-2554C21.2, CTSLP2, RP11-484L7.2, L2HGDH, LCLAT1, BTBD7P1, ADGRD2, CCDC30, RP11-169L17.3, PLEKHD1, GLIPR1L2, RP11-99A14.1, BSND, SEC14L6, MIPOL1, TMEM213,
GTF2IP7, TP63, ASB3, ANKRD20A3P, GRM6, MGAT4C, APOL4, ZNF506, ZNF774, OPA3, EYS, GYG2P1, RP11-402K9.1, EML6, MTCO3P21, MPPED2, AL023806.1, PPP5D1P, AC000367.1, L3MBTL4, USP8, SULT1C5P, CATSPER2, TMPRSS11B, FAM227A,
OR11A1, FRRS1L, IQCF3, HTN3, KRTAP9-6, AP4S1, ZNF225, ZFP42, CD300LD, SHISA9, SLC25A45, DRC8, SLC16A7, KCNH5, ZNF234, SLC35E3, ZYG11A, CHRM5, TECRL, ORC4, FTO, AC008132.13, GRM7, CHRNB4, RPS4XP5,
WTIP, RP11-307A17.2, KIN, RP11-58E21.1, TEX9, ZNF470, ANKRD20A8P, SCD5, ADCY2, SCART1, SLC4A8, RHD, PINLYP, POTEC, MTO1, TNFRSF9, WDR17, MYLK3, FOXL2NB, CACNG8, ACOXL, ZNF385D, CFAP74, LRCH3, DNMT3A,
LPIN1, NANOG, APELA, SAG, NPHP3, PDE11A, STK31, ZNF549, ATXN3, CYSLTR1, EFHC1, FNTA, RP11-574M7.1, ZNF486, INTS4P1, ZNF383, HELB, NPFFR1, GCSAML, RPS6KA5, ABCC9, CNDP1, WDPCP, HRH4, GNRHR2,
RP11-749H20.3, ORC6, ZNF101, KCNV1, ATP5F1AP10, RAD51D, OLAH, RP11-809N15.3, NOPCHAP1, SLC30A8, AC073333.1, GRM1, VWA5B1, ZNF37A, RNF125, ODF2L, ZNF285, SFXN2, ZNF716, AVL9, DELEC1, ARL10, TSPAN10, ZNF788P, AC009060.1

Transcription factor: ZNF83 (zinc finger protein 83)
